Compounds and their targets, DrugCentral
Organism: Klebsiella pneumoniae subsp. pneumoniae (strain ATCC 700721 / MGH 78578)

cefiderocol: Penicillin-binding protein 1B (mrcB; inhibitor; mechanism of action; pIC50 5.46; enzyme)
cefiderocol: Peptidoglycan D,D-transpeptidase FtsI (ftsI; inhibitor; mechanism of action; pIC50 7.21; enzyme)
